# Brushfield spots

Organism: Homo sapiens
Source: Human Phenotype Ontology gene annotations

The presence of whitish spots in a ring-like arrangement at the periphery of the iris.

Genes with this phenotype in their diseases (14):
- PEX1 (peroxisomal biogenesis factor 1): Zellweger syndrome (ORPHA:912, occasional); peroxisome biogenesis disorder 1A (Zellweger) (OMIM:214100)
- PEX10 (peroxisomal biogenesis factor 10): Zellweger syndrome (ORPHA:912, occasional)
- PEX11B (peroxisomal biogenesis factor 11 beta): Zellweger syndrome (ORPHA:912, occasional)
- PEX12 (peroxisomal biogenesis factor 12): Zellweger syndrome (ORPHA:912, occasional)
- PEX13 (peroxisomal biogenesis factor 13): Zellweger syndrome (ORPHA:912, occasional)
- PEX14 (peroxisomal biogenesis factor 14): Zellweger syndrome (ORPHA:912, occasional)
- PEX16 (peroxisomal biogenesis factor 16): Zellweger syndrome (ORPHA:912, occasional)
- PEX19 (peroxisomal biogenesis factor 19): Zellweger syndrome (ORPHA:912, occasional)
- PEX2 (peroxisomal biogenesis factor 2): peroxisome biogenesis disorder 5A (Zellweger) (OMIM:614866); Zellweger syndrome (ORPHA:912, occasional)
- PEX26 (peroxisomal biogenesis factor 26): Zellweger syndrome (ORPHA:912, occasional)
- PEX3 (peroxisomal biogenesis factor 3): Zellweger syndrome (ORPHA:912, occasional)
- PEX5 (peroxisomal biogenesis factor 5): Zellweger syndrome (ORPHA:912, occasional); peroxisome biogenesis disorder 2A (Zellweger) (OMIM:214110)
- PEX6 (peroxisomal biogenesis factor 6): Zellweger syndrome (ORPHA:912, occasional)
- PRR12 (proline rich 12): neuroocular syndrome 1 (OMIM:619539, 1/3)

Identifier: HP:0001088
Synonyms: Iris brushfield spots
Parent terms: is a Abnormal iris pigmentation
